outer dense plaque of desmosome
Gallus gallus, Gene Ontology annotations

The desmosomal part containing plakoglobins, plakophilins, the N-termini of desmoplakins, as well as the cytoplasmic tails of the desmosomal cadherins, which together attach the plaque to the plasma membrane.

Identifier: GO:0090636
Parent terms: is a cellular anatomical structure; part of desmosome
Aspect: cellular component
Evidence codes: IDA direct assay

Genes annotated directly (2):
- VCL (vinculin): located in, IDA (part of latissimus dorsi muscle; part of muscle cell; adjacent to sarcolemma) PMID:3924918; IDA (part of gizzard smooth muscle) PMID:6799520
- ACTN1 (actinin, alpha 1): located in, IDA (part of gizzard smooth muscle) PMID:6799520
